# FCGR1A

Organism: Homo sapiens
Source: Enrichr library BioPlex 2017
Set type: proteins that physically interact with the named protein or belong to its complex
Resource: http://bioplex.hms.harvard.edu/

Genes (12):
- PCDH7 (protocadherin 7)
- ULBP3 (UL16 binding protein 3)
- SNTB2 (syntrophin beta 2)
- FRAS1 (Fraser extracellular matrix complex subunit 1)
- CDC42BPA (CDC42 binding protein kinase alpha)
- FREM2 (FRAS1 related extracellular matrix 2)
- PCDH20 (protocadherin 20)
- ITIH2 (inter-alpha-trypsin inhibitor heavy chain 2)
- HBA2 (hemoglobin subunit alpha 2)
- ACAD8 (acyl-CoA dehydrogenase family member 8)
- PCDH12 (protocadherin 12)
- PCDH17 (protocadherin 17)
